# cyclic nucleotide biosynthetic process

Organism: Homo sapiens
Source: Harmonizome dataset GO Biological Process Annotations 2023
Set type: biological process
Association: gene-biological process associations from curated gene annotations
Measurement: association by literature curation

The chemical reactions and pathways resulting in the formation of a cyclic nucleotide, a nucleotide in which the phosphate group is in diester linkage to two positions on the sugar residue. (Gene Ontology, GO_0009190)

Genes (20):
GUCY2F, ADCY10, ADCY7, GUCY1A1, ADCY2, ADCY9, ADCY1, ADCY6, NPPC, GUCY2D, ADCY5, GUCY2C, NPR2, NPR1, NPPB, ADCY8, GUCY1B1, ADCY3, NPPA, ADCY4

Link: http://amigo.geneontology.org/amigo/term/GO_0009190
